Autoimmune gastritis
Homo sapiens, Enrichr library DisGeNET

Set type: genes associated with a disease
Resource: https://www.disgenet.org

Genes (19):
- FLVCR1 (FLVCR choline and heme transporter 1)
- GLUL (glutamate-ammonia ligase)
- SLC30A10 (solute carrier family 30 member 10)
- KIR3DL1 (killer cell immunoglobulin like receptor, three Ig domains and long cytoplasmic tail 1)
- IL2RA (interleukin 2 receptor subunit alpha)
- RBM45 (RNA binding motif protein 45)
- TRBV20OR9-2 (T cell receptor beta variable 20/OR9-2 (non-functional))
- CSF2 (colony stimulating factor 2)
- GEM (GTP binding protein overexpressed in skeletal muscle)
- TCN2 (transcobalamin 2)
- IL4 (interleukin 4)
- FUT6 (fucosyltransferase 6)
- GAST (gastrin)
- TPO (thyroid peroxidase)
- ATP12A (ATPase H+/K+ transporting non-gastric alpha2 subunit)
- SLC30A8 (solute carrier family 30 member 8)
- KIR3DL2 (killer cell immunoglobulin like receptor, three Ig domains and long cytoplasmic tail 2)
- HLA-DRB1 (major histocompatibility complex, class II, DR beta 1)
- ISG20 (interferon stimulated exonuclease gene 20)
